Transcription factor: Suz12 (SUZ12 polycomb repressive complex 2 subunit)
Species: Mus musculus
Database: TransmiR v3, ChIP-seq

Level 1: binding at a predicted promoter (228):
mmu-mir-5135, mmu-mir-466f-2, mmu-mir-9b-2, mmu-mir-669o, mmu-mir-467a-8, mmu-mir-12205, mmu-mir-1271, mmu-mir-7085, mmu-mir-497a, mmu-mir-3060, mmu-mir-1192, mmu-mir-187, mmu-mir-9b-3, mmu-mir-331, mmu-mir-1900, mmu-mir-3473c, mmu-mir-466o, mmu-mir-467a-6, mmu-mir-669b, mmu-mir-598, mmu-mir-669i, mmu-mir-3471-1, mmu-mir-466n, mmu-mir-466h, mmu-mir-9769,
mmu-mir-107, mmu-mir-669p-1, mmu-mir-12194, mmu-mir-6384, mmu-mir-874, mmu-mir-1911, mmu-mir-467e, mmu-mir-669a-10, mmu-mir-615, mmu-mir-467a-5, mmu-mir-128-2, mmu-mir-9718, mmu-mir-669h, mmu-mir-669a-7, mmu-mir-7688, mmu-mir-351, mmu-mir-466b-7, mmu-mir-669e, mmu-mir-1932, mmu-mir-7025, mmu-mir-9b-1, mmu-mir-701, mmu-mir-669a-9, mmu-mir-467a-10, mmu-mir-687,
mmu-mir-20a, mmu-mir-12201, mmu-mir-7216, mmu-mir-669a-3, mmu-mir-466b-2, mmu-mir-669f, mmu-mir-185, mmu-mir-5621, mmu-mir-6369, mmu-mir-12197, mmu-mir-466l, mmu-mir-676, mmu-mir-3079, mmu-mir-669p-2, mmu-mir-297b, mmu-mir-3058, mmu-mir-466b-6, mmu-mir-467a-2, mmu-mir-7658, mmu-mir-7053, mmu-mir-297c, mmu-mir-8099-1, mmu-mir-1902, mmu-mir-12203, mmu-mir-669a-8,
mmu-mir-466f-1, mmu-mir-505, mmu-mir-669a-1, mmu-mir-101c, mmu-mir-3082, mmu-mir-804, mmu-mir-7229, mmu-mir-383, mmu-mir-6402, mmu-mir-3086, mmu-mir-125b-1, mmu-mir-297a-2, mmu-mir-466b-3, mmu-mir-6981, mmu-mir-466c-3, mmu-mir-204, mmu-mir-697, mmu-mir-1231, mmu-mir-6957, mmu-mir-717, mmu-mir-26b, mmu-mir-100, mmu-mir-6980, mmu-mir-466a, mmu-mir-7052,
mmu-mir-669a-2, mmu-mir-5124a, mmu-mir-466c-1, mmu-mir-6911, mmu-mir-669a-4, mmu-mir-3552, mmu-mir-3083, mmu-mir-466m, mmu-mir-466b-8, mmu-mir-466j, mmu-mir-6546, mmu-mir-466f-3, mmu-mir-764, mmu-mir-3105, mmu-mir-466p, mmu-mir-1901, mmu-mir-467a-4, mmu-mir-669l, mmu-mir-297a-4, mmu-mir-138-1, mmu-mir-3474, mmu-mir-3080, mmu-mir-503, mmu-mir-19a, mmu-mir-5129,
mmu-mir-6939, mmu-mir-669d-2, mmu-mir-3475, mmu-mir-669m-2, mmu-mir-466b-1, mmu-mir-6929, mmu-mir-3065, mmu-mir-17, mmu-mir-675, mmu-mir-7240, mmu-mir-669c, mmu-mir-124-2, mmu-mir-7023, mmu-mir-483, mmu-mir-467d, mmu-mir-196b, mmu-mir-7578, mmu-let-7a-2, mmu-mir-466d, mmu-mir-1298, mmu-mir-8110, mmu-mir-7239, mmu-mir-6916, mmu-mir-466b-5, mmu-mir-466e,
mmu-mir-129b, mmu-mir-466g, mmu-mir-6976, mmu-mir-3092, mmu-mir-322, mmu-mir-6993, mmu-mir-1843b, mmu-mir-467a-7, mmu-mir-195a, mmu-mir-33, mmu-mir-669d, mmu-mir-8111, mmu-mir-92a-1, mmu-mir-196a-1, mmu-mir-18a, mmu-mir-1b, mmu-mir-6977, mmu-mir-669k, mmu-mir-330, mmu-mir-706, mmu-mir-6337, mmu-mir-6372, mmu-mir-488, mmu-mir-12200, mmu-mir-669a-12,
mmu-mir-7065, mmu-mir-3091, mmu-mir-297a-3, mmu-mir-467a-1, mmu-mir-721, mmu-mir-669j, mmu-mir-6990, mmu-mir-3076, mmu-mir-8114, mmu-mir-467a-9, mmu-mir-342, mmu-mir-12180, mmu-mir-7029, mmu-mir-21c, mmu-mir-467a-3, mmu-mir-467b, mmu-mir-203b, mmu-mir-669a-5, mmu-mir-7235, mmu-mir-568, mmu-mir-7687, mmu-mir-124b, mmu-mir-5126, mmu-mir-3968, mmu-mir-8105,
mmu-mir-7040, mmu-mir-12186, mmu-mir-669g, mmu-mir-6352, mmu-mir-6387, mmu-mir-1264, mmu-mir-669a-6, mmu-mir-19b-1, mmu-let-7i, mmu-mir-669a-11, mmu-mir-101a, mmu-mir-6999, mmu-mir-3099, mmu-mir-466b-4, mmu-mir-6956, mmu-mir-1912, mmu-mir-9-2, mmu-mir-28c, mmu-mir-1963, mmu-mir-7045, mmu-mir-12181, mmu-mir-448, mmu-mir-8109, mmu-mir-467c, mmu-mir-669m-1,
mmu-mir-5620, mmu-mir-6236, mmu-mir-466c-2

Level 2: binding at a promoter supported by high-throughput data (266):
mmu-mir-199b, mmu-mir-10b, mmu-mir-7231, mmu-mir-6917, mmu-mir-421, mmu-mir-5120, mmu-mir-1927, mmu-mir-6952, mmu-mir-338, mmu-mir-449a, mmu-mir-1199, mmu-mir-694, mmu-mir-532, mmu-mir-7000, mmu-mir-6391, mmu-mir-135b, mmu-mir-6944, mmu-mir-7093, mmu-mir-3078, mmu-mir-3473f, mmu-mir-188, mmu-mir-1948, mmu-mir-29b-2, mmu-mir-7009, mmu-mir-1224,
mmu-mir-30a, mmu-mir-6392, mmu-mir-7236, mmu-mir-7074, mmu-mir-7041, mmu-mir-15a, mmu-mir-326, mmu-mir-6935, mmu-mir-6934, mmu-mir-6898, mmu-mir-152, mmu-mir-7213, mmu-mir-3063, mmu-mir-5130, mmu-mir-7212, mmu-mir-29c, mmu-mir-16-1, mmu-mir-32, mmu-mir-490, mmu-mir-876, mmu-mir-6541, mmu-mir-374b, mmu-mir-5106, mmu-mir-491, mmu-mir-574,
mmu-mir-7115, mmu-mir-3472, mmu-mir-7657, mmu-mir-1956, mmu-mir-7673, mmu-mir-96, mmu-mir-5619, mmu-mir-692-2, mmu-mir-6538, mmu-mir-7659, mmu-mir-8104, mmu-mir-3109, mmu-mir-7225, mmu-mir-7a-2, mmu-mir-34c, mmu-mir-5131, mmu-mir-8095, mmu-mir-6374, mmu-mir-7662, mmu-mir-365-1, mmu-mir-378a, mmu-mir-551b, mmu-mir-879, mmu-mir-5617, mmu-mir-3547,
mmu-mir-182, mmu-mir-181c, mmu-mir-7224, mmu-mir-5710, mmu-mir-1942, mmu-mir-8101, mmu-mir-592, mmu-mir-7655, mmu-mir-6539, mmu-mir-203, mmu-mir-7010, mmu-mir-6997, mmu-mir-124-1, mmu-mir-6961, mmu-mir-183, mmu-mir-7674, mmu-mir-6998, mmu-mir-1968, mmu-mir-135a-1, mmu-mir-7058, mmu-mir-6940, mmu-mir-7243, mmu-mir-3075, mmu-mir-3154, mmu-mir-6962,
mmu-mir-1191b, mmu-let-7c-2, mmu-mir-146a, mmu-mir-6908, mmu-mir-3067, mmu-mir-3967, mmu-mir-1943, mmu-mir-7008, mmu-mir-6901, mmu-mir-6995, mmu-mir-688, mmu-mir-7056, mmu-mir-125a, mmu-mir-34b, mmu-mir-500, mmu-mir-7086, mmu-mir-7021, mmu-mir-130a, mmu-mir-6920, mmu-mir-3093, mmu-mir-7042, mmu-mir-6336, mmu-mir-7679, mmu-mir-124-3, mmu-mir-139,
mmu-mir-193b, mmu-mir-1895, mmu-mir-1190, mmu-mir-9-1, mmu-mir-1933, mmu-mir-5125, mmu-mir-6964, mmu-mir-6941, mmu-mir-7018, mmu-mir-6928, mmu-mir-346, mmu-mir-1962, mmu-mir-3104, mmu-let-7e, mmu-mir-6353, mmu-mir-6405, mmu-mir-504, mmu-mir-6954, mmu-mir-6919, mmu-mir-3095, mmu-mir-103-2, mmu-mir-449b, mmu-mir-7117, mmu-mir-6950, mmu-mir-7061,
mmu-mir-6991, mmu-mir-7119, mmu-mir-375, mmu-mir-3102, mmu-mir-345, mmu-mir-8107, mmu-mir-501, mmu-mir-6951, mmu-let-7b, mmu-mir-7004, mmu-mir-8097, mmu-mir-7670, mmu-mir-218-1, mmu-mir-149, mmu-mir-5623, mmu-mir-690, mmu-mir-455, mmu-mir-1947, mmu-mir-6399, mmu-mir-6368, mmu-mir-681, mmu-mir-147, mmu-mir-1a-1, mmu-mir-5103, mmu-mir-155,
mmu-mir-873a, mmu-mir-6335, mmu-mir-8108, mmu-mir-3094, mmu-mir-6394, mmu-mir-6985, mmu-mir-5046, mmu-mir-6906, mmu-mir-6973b, mmu-mir-7031, mmu-mir-137, mmu-mir-6996, mmu-mir-691, mmu-mir-7039, mmu-mir-5616, mmu-mir-7032, mmu-mir-9-3, mmu-mir-489, mmu-mir-3097, mmu-mir-763, mmu-mir-6963, mmu-mir-7677, mmu-mir-7080, mmu-mir-5709, mmu-mir-672,
mmu-mir-6953, mmu-mir-7044, mmu-mir-8116, mmu-mir-99b, mmu-mir-6241, mmu-mir-31, mmu-mir-8098, mmu-mir-7226, mmu-mir-1966, mmu-mir-21b, mmu-mir-1896, mmu-mir-8106, mmu-mir-7033, mmu-mir-340, mmu-mir-8100, mmu-mir-6403, mmu-mir-7005, mmu-mir-132, mmu-mir-92b, mmu-mir-7050, mmu-mir-193a, mmu-mir-219a-2, mmu-mir-7664, mmu-mir-7055, mmu-mir-181d,
mmu-mir-7057, mmu-mir-218-2, mmu-mir-26a-1, mmu-mir-7214, mmu-mir-10a, mmu-mir-133a-2, mmu-mir-151, mmu-mir-708, mmu-mir-6896, mmu-mir-653, mmu-mir-153, mmu-mir-7001, mmu-mir-7118, mmu-mir-486a, mmu-mir-6974, mmu-mir-1247, mmu-mir-5101, mmu-mir-7047, mmu-mir-1249, mmu-mir-7043, mmu-mir-3106, mmu-mir-5624, mmu-mir-3087, mmu-mir-212, mmu-mir-3108,
mmu-mir-3081, mmu-mir-362, mmu-mir-692-3, mmu-mir-711, mmu-mir-8090, mmu-mir-335, mmu-mir-1903, mmu-mir-129-1, mmu-mir-3103, mmu-mir-705, mmu-mir-486b, mmu-mir-1843a, mmu-mir-449c, mmu-mir-30c-2, mmu-mir-466q, mmu-mir-6945
